Angiogenesis
Homo sapiens, Human Protein Atlas

Genes (142):
- COL8A1 (collagen type VIII alpha 1 chain)
- ANGPTL3 (angiopoietin like 3)
- EGFL7 (EGF like domain multiple 7)
- ECSCR (endothelial cell surface expressed chemotaxis and apoptosis regulator)
- ANG (angiogenin)
- ADAM15 (ADAM metallopeptidase domain 15)
- PDE3B (phosphodiesterase 3B)
- ACVRL1 (activin A receptor like type 1)
- ECM1 (extracellular matrix protein 1)
- EPHB3 (EPH receptor B3)
- ANGPT2 (angiopoietin 2)
- EPHA1 (EPH receptor A1)
- SH2D2A (SH2 domain containing 2A)
- SYK (spleen associated tyrosine kinase)
- MFGE8 (milk fat globule EGF and factor V/VIII domain containing)
- MINAR1 (membrane integral NOTCH2 associated receptor 1)
- ITGB1BP1 (integrin subunit beta 1 binding protein 1)
- TMEM201 (transmembrane protein 201)
- COL4A1 (collagen type IV alpha 1 chain)
- EPAS1 (endothelial PAS domain protein 1)
- AAMP (angio associated migratory cell protein)
- KDR (kinase insert domain receptor)
- EREG (epiregulin)
- MMP2 (matrix metallopeptidase 2)
- VAV2 (vav guanine nucleotide exchange factor 2)
- OTULIN (OTU deubiquitinase with linear linkage specificity)
- FMNL3 (formin like 3)
- HRG (histidine rich glycoprotein)
- BSG (basigin (Ok blood group))
- VEGFA (vascular endothelial growth factor A)
- ENG (endoglin)
- NAA15 (N-alpha-acetyltransferase 15, NatA auxiliary subunit)
- NRXN3 (neurexin 3)
- FAP (fibroblast activation protein alpha)
- PARVA (parvin alpha)
- ANGPT1 (angiopoietin 1)
- JAM3 (junctional adhesion molecule 3)
- NOTCH1 (notch receptor 1)
- SHC1 (SHC adaptor protein 1)
- RHOB (ras homolog family member B)
- HAND2 (heart and neural crest derivatives expressed 2)
- COL4A2 (collagen type IV alpha 2 chain)
- COL8A2 (collagen type VIII alpha 2 chain)
- PGF (placental growth factor)
- TNFSF12 (TNF superfamily member 12)
- KRIT1 (KRIT1 ankyrin repeat containing)
- XBP1 (X-box binding protein 1)
- TNFRSF12A (TNF receptor superfamily member 12A)
- C1GALT1 (core 1 synthase, glycoprotein-N-acetylgalactosamine 3-beta-galactosyltransferase 1)
- CD47 (CD47 molecule)
- EMC10 (ER membrane protein complex subunit 10)
- NRP1 (neuropilin 1)
- PRKD1 (protein kinase D1)
- RHOJ (ras homolog family member J)
- THBS1 (thrombospondin 1)
- PRKCA (protein kinase C alpha)
- WARS1 (tryptophanyl-tRNA synthetase 1)
- VAV3 (vav guanine nucleotide exchange factor 3)
- FGF1 (fibroblast growth factor 1)
- FLT4 (fms related receptor tyrosine kinase 4)
- ESM1 (endothelial cell specific molecule 1)
- PLXND1 (plexin D1)
- NINJ1 (ninjurin 1)
- SHB (SH2 domain containing adaptor protein B)
- NUS1 (NUS1 dehydrodolichyl diphosphate synthase subunit)
- PIK3CG (phosphatidylinositol-4,5-bisphosphate 3-kinase catalytic subunit gamma)
- ANGPTL6 (angiopoietin like 6)
- PROK1 (prokineticin 1)
- ZNF354C (zinc finger protein 354C)
- BCAS3 (BCAS3 microtubule associated cell migration factor)
- APLNR (apelin receptor)
- TEK (TEK receptor tyrosine kinase)
- MYDGF (myeloid derived growth factor)
- RAPGEF3 (Rap guanine nucleotide exchange factor 3)
- PIK3R6 (phosphoinositide-3-kinase regulatory subunit 6)
- ARHGAP24 (Rho GTPase activating protein 24)
- THSD7A (thrombospondin type 1 domain containing 7A)
- DLL4 (delta like canonical Notch ligand 4)
- GDF2 (growth differentiation factor 2)
- FGF2 (fibroblast growth factor 2)
- PTPRB (protein tyrosine phosphatase receptor type B)
- PTK2B (protein tyrosine kinase 2 beta)
- NOX5 (NADPH oxidase 5)
- OR10J5 (olfactory receptor family 10 subfamily J member 5)
- MMRN2 (multimerin 2)
- ZNF304 (zinc finger protein 304)
- PDCD10 (programmed cell death 10)
- APELA (apelin receptor early endogenous ligand)
- SEMA4A (semaphorin 4A)
- COL15A1 (collagen type XV alpha 1 chain)
- CCBE1 (collagen and calcium binding EGF domains 1)
- UNC5B (unc-5 netrin receptor B)
- PANK2 (pantothenate kinase 2)
- CSPG4 (chondroitin sulfate proteoglycan 4)
- PRKD2 (protein kinase D2)
- CXCL17 (C-X-C motif chemokine ligand 17)
- FOXC1 (forkhead box C1)
- FN1 (fibronectin 1)
- PRKX (protein kinase cAMP-dependent X-linked catalytic subunit)
- ANGPT4 (angiopoietin 4)
- TSPAN12 (tetraspanin 12)
- PIK3CA (phosphatidylinositol-4,5-bisphosphate 3-kinase catalytic subunit alpha)
- EFNB2 (ephrin B2)
- FLT1 (fms related receptor tyrosine kinase 1)
- AGGF1 (angiogenic factor with G-patch and FHA domains 1)
- PDCD6 (programmed cell death 6)
- APLN (apelin)
- EPHA2 (EPH receptor A2)
- TNFAIP2 (TNF alpha induced protein 2)
- AIMP1 (aminoacyl tRNA synthetase complex interacting multifunctional protein 1)
- CD160 (CD160 molecule)
- HIF3A (hypoxia inducible factor 3 subunit alpha)
- RASIP1 (Ras interacting protein 1)
- CIB1 (calcium and integrin binding 1)
- GLUL (glutamate-ammonia ligase)
- PDCL3 (phosducin like 3)
- EPHB4 (EPH receptor B4)
- RNF213 (ring finger protein 213)
- TIE1 (tyrosine kinase with immunoglobulin like and EGF like domains 1)
- HSPG2 (heparan sulfate proteoglycan 2)
- ARHGAP22 (Rho GTPase activating protein 22)
- ANPEP (alanyl aminopeptidase, membrane)
- VEGFC (vascular endothelial growth factor C)
- ZC3H12A (zinc finger CCCH-type containing 12A)
- DAB2IP (DAB2 interacting protein)
- SEMA3E (semaphorin 3E)
- SPESP1-NOX5 (SPESP1-NOX5 readthrough)
- S1PR1 (sphingosine-1-phosphate receptor 1)
- PTK2 (protein tyrosine kinase 2)
- TYMP (thymidine phosphorylase)
- ANGPTL4 (angiopoietin like 4)
- FGF6 (fibroblast growth factor 6)
- CXCR3 (C-X-C motif chemokine receptor 3)
- EFNA1 (ephrin A1)
- PTPRJ (protein tyrosine phosphatase receptor type J)
- NRXN1 (neurexin 1)
- VEGFD (vascular endothelial growth factor D)
- ROBO4 (roundabout guidance receptor 4)
- MMP19 (matrix metallopeptidase 19)
- CEMIP2 (cell migration inducing hyaluronidase 2)
- SRPX2 (sushi repeat containing protein X-linked 2)
- ADGRA2 (adhesion G protein-coupled receptor A2)
